AGPS (Homo sapiens): relations recorded in curated interaction databases

AGPS interacts with ABCD1 (BioGRID) [PMID 22939629]; ABCD3 (BioGRID) [PMID 22939629]; ACAA1 (BioGRID) [PMID 34079125]; ACAD11 (BioGRID) [PMID 34079125]; ACOT8 (BioGRID) [PMID 34079125]; ACOT9 (BioGRID) [PMID 31536960]; ACOX1 (BioGRID) [PMID 34079125]; ACTB (BioGRID) [PMID 31536960]; ALMS1 (BioGRID) [PMID 34079125]; ANKRD28 (BioGRID) [PMID 34079125]; ANLN (BioGRID) [PMID 31586073]; APOE (BioGRID) [PMID 31536960]; ARL4C (BioGRID) [PMID 35844135]; ATG16L1 (IntAct/BioGRID) [PMID 20562859]; ATP5F1A (BioGRID) [PMID 31536960]; ATP5F1B (BioGRID) [PMID 31536960]; ATP5F1C (BioGRID) [PMID 31536960]; ATP5PO (BioGRID) [PMID 31536960]; ATP6V1B2 (BioGRID) [PMID 31536960]; BCKDHA (BioGRID) [PMID 31536960]; BIRC3 (BioGRID) [PMID 30948266]; BSG (BioGRID) [PMID 34709727]; CANX (BioGRID) [PMID 31536960]; CAT (IntAct/BioGRID) [PMID 29568061, 34079125]; CCDC8 (BioGRID) [PMID 24711643].
AGPS interacts with CCDC88A (BioGRID) [PMID 34079125]; CDC34 (BioGRID) [PMID 29564676]; CDK5RAP2 (BioGRID) [PMID 34079125]; CDK7 (BioGRID) [PMID 36042349]; CEP131 (BioGRID) [PMID 34079125]; CEP152 (BioGRID) [PMID 34079125]; CEP192 (BioGRID) [PMID 34079125]; CEP97 (BioGRID) [PMID 34079125]; CFTR (IntAct) [PMID 36012204]; CHMP4B (BioGRID) [PMID 31586073]; CHORDC1 (IntAct/BioGRID) [PMID 26496610]; CNTROB (BioGRID) [PMID 34079125]; COPS5 (BioGRID) [PMID 31950832]; CORO1C (BioGRID) [PMID 31536960]; CSRP2 (BioGRID) [PMID 22939629]; CYB5R1 (BioGRID) [PMID 31536960]; CYB5R3 (BioGRID) [PMID 31536960]; DECR2 (BioGRID) [PMID 34079125]; DENND4C (BioGRID) [PMID 34079125]; DHRS4 (BioGRID) [PMID 34079125]; DLG5 (BioGRID) [PMID 34079125]; DNAJA2 (BioGRID) [PMID 34079125]; DNMBP (BioGRID) [PMID 34079125]; DSG2 (BioGRID) [PMID 34079125]; DVL1 (BioGRID) [PMID 34079125].
AGPS interacts with DVL2 (BioGRID) [PMID 34079125]; DVL3 (BioGRID) [PMID 34079125]; E2F1 (BIND) [PMID 12808131]; ECH1 (BioGRID) [PMID 34079125]; ECI2 (BioGRID) [PMID 34079125]; ECT2 (BioGRID) [PMID 31586073]; EEF2 (BioGRID) [PMID 31536960]; EHHADH (BioGRID) [PMID 34079125]; EMC2 (IntAct/BioGRID) [PMID 26496610, 31536960]; EMC8 (BioGRID) [PMID 31536960]; ENTR1 (BioGRID) [PMID 34079125]; EP300 (BioGRID) [PMID 33742100]; EPB41L5 (BioGRID) [PMID 34079125]; EPHA2 (BioGRID) [PMID 34079125]; ERC1 (BioGRID) [PMID 34079125]; EZH2 (BioGRID) [PMID 36517590]; FAM193A (BioGRID) [PMID 34079125]; FLOT2 (BioGRID) [PMID 34079125]; G3BP1 (IntAct) [PMID 34901782]; GARRE1 (BioGRID) [PMID 34079125]; GNG5 (BioGRID) [PMID 31536960]; GNPAT (BioGRID/HPRD) [PMID 10215861, 34079125]; GOLGA2 (BioGRID) [PMID 34079125]; GORASP1 (IntAct/BioGRID) [PMID 25416956, 31515488, 32296183]; GSTK1 (BioGRID) [PMID 34079125].
AGPS interacts with HACL1 (BioGRID) [PMID 34079125]; HADHA (BioGRID) [PMID 31536960]; HADHB (BioGRID) [PMID 31536960]; HDAC11 (IntAct/BioGRID) [PMID 23752268]; HDAC2 (BioGRID) [PMID 30737378]; HDLBP (BioGRID) [PMID 36244648]; HMOX2 (BioGRID) [PMID 31536960]; HSCB (IntAct/BioGRID) [PMID 28380382]; HSD17B4 (BioGRID) [PMID 34079125]; HSDL2 (BioGRID) [PMID 34079125]; HSPA1A (BioGRID) [PMID 32687490]; HSPA1B (BioGRID) [PMID 32687490]; HSPA7 (BioGRID) [PMID 32687490]; HSPA8 (BioGRID) [PMID 32687490, 35271311]; IDH3G (BioGRID) [PMID 22939629]; IQCB1 (BioGRID) [PMID 34079125]; KCTD10 (BioGRID) [PMID 31280863]; KIF1C (BioGRID) [PMID 34079125]; KIF23 (BioGRID) [PMID 31586073]; LETM1 (BioGRID) [PMID 31536960]; LGALS3 (BioGRID) [PMID 22939629]; LIN28A (IntAct) [PMID 34816099]; LMAN1 (BioGRID) [PMID 26344197]; LONP1 (BioGRID) [PMID 31536960]; LONP2 (BioGRID) [PMID 34079125].
AGPS interacts with LOX (BioGRID) [PMID 31536960]; LRRC59 (BioGRID) [PMID 31536960]; LRRK2 (IntAct) [PMID 31046837]; MAPT (IntAct) [PMID 35063084]; MAX (BIND) [PMID 12808131]; MCM2 (BioGRID) [PMID 25963833]; MDM2 (BioGRID) [PMID 24147044]; MGST1 (BioGRID) [PMID 31536960]; MPHOSPH9 (BioGRID) [PMID 34079125]; MRPL37 (BioGRID) [PMID 26344197]; MRPS23 (BioGRID) [PMID 31536960]; MYC (BIND/BioGRID) [PMID 12808131, 29467282]; N4BP2 (BioGRID) [PMID 34079125]; NCDN (BioGRID) [PMID 28561026]; NDUFA3 (BioGRID) [PMID 31536960]; NDUFA8 (BioGRID) [PMID 31536960]; NDUFB10 (BioGRID) [PMID 31536960]; NDUFB8 (BioGRID) [PMID 31536960]; NDUFS3 (BioGRID) [PMID 31536960]; NDUFS7 (BioGRID) [PMID 31536960]; NHLRC2 (BioGRID) [PMID 30397336]; NIPSNAP1 (BioGRID) [PMID 31536960]; NNT (BioGRID) [PMID 31536960]; NOP58 (BioGRID) [PMID 35271311]; NR2C2 (BioGRID) [PMID 30463901].
AGPS interacts with NRP1 (BioGRID) [PMID 34709727]; NTRK1 (BioGRID) [PMID 25921289]; NUDT12 (BioGRID) [PMID 34079125]; NUDT19 (BioGRID) [PMID 34079125]; NYNRIN (BioGRID) [PMID 34079125]; OGDH (BioGRID) [PMID 31536960]; OPTN (BioGRID) [PMID 33545068]; P4HA1 (BioGRID) [PMID 31536960]; PARD6B (IntAct/BioGRID) [PMID 26496610]; PCNT (BioGRID) [PMID 34079125]; PDHA1 (IntAct/BioGRID) [PMID 29128334, 31536960]; PDHB (BioGRID) [PMID 31536960]; PEX13 (BioGRID) [PMID 34079125]; PEX14 (IntAct/BioGRID) [PMID 21525035, 34079125]; PEX5 (BioGRID) [PMID 22002062, 30378028, 34079125]; PHB1 (BioGRID) [PMID 31536960]; PHB2 (BioGRID) [PMID 31536960]; PHYH (BioGRID) [PMID 34079125]; PLEKHA4 (BioGRID) [PMID 31091453]; PNPLA8 (BioGRID) [PMID 34079125]; POR (BioGRID) [PMID 31536960]; PRDX3 (BioGRID) [PMID 31536960]; PREB (BioGRID) [PMID 31536960]; PRKN (BioGRID) [PMID 24244333, 35256949, 35509820]; PRRC2B (BioGRID) [PMID 34079125].
AGPS interacts with PTGES2 (BioGRID) [PMID 31536960]; RAB1A (BioGRID) [PMID 31536960]; RAB7A (BioGRID) [PMID 31536960]; RAF1 (BioGRID) [PMID 36244648]; RBM11 (BioGRID) [PMID 34079125]; RIPK4 (IntAct/BioGRID) [PMID 26972000]; RNF123 (BioGRID) [PMID 29676528]; RNF4 (BioGRID) [PMID 29180619]; SAR1B (BioGRID) [PMID 35271311]; SCCPDH (BioGRID) [PMID 31536960]; SCP2 (BioGRID) [PMID 22939629, 34079125]; SFXN1 (BioGRID) [PMID 31536960]; SIRT1 (BioGRID) [PMID 34079125]; SIRT2 (BioGRID) [PMID 34079125]; SIRT6 (BioGRID) [PMID 34244565]; SLC25A3 (BioGRID) [PMID 31536960]; SMG7 (BioGRID) [PMID 34079125]; SPAG5 (BioGRID) [PMID 34079125]; STRN4 (BioGRID) [PMID 34079125]; TAF1 (BIND) [PMID 12808131]; TIPARP (BioGRID) [PMID 35439318]; TMEM87A (BioGRID) [PMID 26344197]; TOMM6 (BioGRID) [PMID 31536960]; TPP1 (BioGRID) [PMID 31536960]; TRIM28 (BioGRID) [PMID 29955894].
AGPS interacts with TRIM67 (BioGRID) [PMID 36215168]; TTC28 (BioGRID) [PMID 34079125]; TUBA8 (BioGRID) [PMID 34079125]; TUFM (BioGRID) [PMID 31536960]; TYSND1 (BioGRID) [PMID 34079125]; UCHL3 (BioGRID) [PMID 30559450]; UQCRC1 (BioGRID) [PMID 31536960]; UQCRC2 (BioGRID) [PMID 31536960]; USP9X (BioGRID) [PMID 34079125]; VIRMA (BioGRID) [PMID 29507755]; VWA8 (BioGRID) [PMID 34079125]; WNK1 (BioGRID) [PMID 34079125]; WRAP73 (BioGRID) [PMID 34079125]; WWOX (BioGRID) [PMID 34079125]; ZRANB1 (BioGRID) [PMID 35944360].
AGPS is in a complex with GNPAT (CORUM) [PMID 10215861].